CORTISONE ACETATE
Homo sapiens, DSigDB

Evidence: PubChem bioassay activity

Targets (2):
- AR (androgen receptor): Ratio Potency (uM) 0.0253315 uM
- NR3C1 (nuclear receptor subfamily 3 group C member 1)
